multi-pass translocon complex
Gallus gallus, Gene Ontology annotations

A protein complex that mediates the insertion of multi-pass transmembrane proteins into endoplasmic reticulum (ER) membrane. Substrates enter via the lateral gate of the Sec61 translocon. The complex comprises the GEL subcomplex (composed of RAB5IF/OPTI and TMCO1), the BOS subcomplex (composed of NCLN/Nicalin, NOMO and TMEM147) and the PAT subcomplex (composed of WDR83OS/Asterix and CCDC47).

Identifier: GO:0160064
Synonyms: MPT complex
Parent terms: is a ER membrane insertion complex
Aspect: cellular component
Evidence codes: IEA electronic annotation; ISS sequence or structural similarity

Genes annotated directly (5):
- TMCO1 (transmembrane and coiled-coil domains 1): part of, IEA
- PM5 (pM5 protein): part of, IEA
- NCLN (nicalin): part of, IEA; ISS
- WDR83OS (WD repeat domain 83 opposite strand): part of, ISS
- C20H20ORF24 (chromosome 20 open reading frame, human C20orf24): part of, IEA
